pahs
Homo sapiens, Harmonizome dataset GeneRIF Biological Term Annotations

Set type: biological term
Association: gene-biological term associations from literature-supported statements describing functions of genes
Measurement: association by literature curation

Genes (10):
- ABCB6 (ATP binding cassette subfamily B member 6 (LAN blood group))
- AHR (aryl hydrocarbon receptor)
- DUSP10 (dual specificity phosphatase 10)
- GNMT (glycine N-methyltransferase)
- GSTM1 (glutathione S-transferase mu 1)
- HRK (harakiri, BCL2 interacting protein)
- ITGB7 (integrin subunit beta 7)
- MAF (MAF bZIP transcription factor)
- MAPK14 (mitogen-activated protein kinase 14)
- TP53 (tumor protein p53)
